PAX7 human tf ARCHS4 coexpression
Homo sapiens, Enrichr library ARCHS4 TFs Coexp

Set type: genes whose expression correlates most with the named gene across public RNA-seq samples
Resource: http://amp.pharm.mssm.edu/archs4

Genes (299):
H3P36 RIC3 YWHAE NHLH1 INTS11 CTD-2218G20.1 FAM86B1 RNF2P1 RPL13 SMPD4 CCDC27 CIMAP2 RPL17P51 RPL39P38 RPL17P43 RPS26P54 GOLM2P1 CARMIL3 RP11-796G6.1 ZBTB46 RP11-492M23.2 DGKE RPS18P9 RPS27P23 RAP1GDS1
HNRNPA1P40 ATP1B4 GMPSP1 CHRNB1 EBAG9P1 NACA2 RPL26P3 PALM GDAP1L1 RP11-395C3.1 SSPN FEZF2 AC069154.4 NDUFA7 FER MTND3P25 CFAP68 DCAF5 BAZ1A TMSB4Y NECTIN1 DMRTA1 KPTN MYL1 ODCP
ALG1L9P SDR16C6P BCO2 IL17RD RP11-1348G14.6 CDH12P4 RPS10P16 INMT MYH8 ARL3 DPYSL4 CASQ2 CELSR3 RP11-22C11.1 RP11-8J23.1 OTUD4P1 CNTFR RP11-583F2.1 DACH1 TMEM121 TNNT3 MAGEF1 TSPAN18 PCDHA8 ZNF608
RP11-570G20.1 KLHL35 SNRPGP15 RPS20P4 WDR19 RPS27P14 RPL38P1 AC007365.4 PPIL6 RP11-974F13 CDH12P3 BEND5 HSD17B12 ZNF618 SRL RP11-296O14.1 RNF175 EMC6 ZIC4 EBF2 SRGAP3 MYL6B FLRT2 RBBP8NL GDF11
FANCD2OS FABP5P11 WDCP DLK1 RNF122 RP11-795A2.2 MSRB2 RP11-325O24.5 RP11-761N21.2 TRMT10A LENG9 AC004985.12 RP11-344H11.5 SLC35G5 MYH3 ENO4 RP11-397E7.1 CAPN6 RPL17P37 EPHB3 DLGAP4 CRB2 FZD3 CA3 FRA10AC1
MPP3 KIAA1614 RACK1 SPRY1 AL691477.1 RP4-682E18.1 ZNF90P3 RPL23AP3 NABP2 ARHGEF9 TMEM221 RPS15AP11 CCDC34 RPL10P14 PCDHA12 NEFMP1 AC007881.4 AGBL1 MVK CTD-2501B8.1 RPL17 BOC CCDC127 CENPV CTC-487M23.8
AP000354.2 NDUFB1P1 HYAL4 MEOX1 MYT1 GJD2 CTD-2666L21.1 ABCC10 RPS23P2 RPL37 RPL37P15 BPHL H2AC10P OR7E117P FCRLB GNRHR2 RP11-377K22.2 GPC2 RBSN RPL6P30 RPS8 USP35 FEZ2 PPFIA2 AC016700.6
RP11-182N22.7 SOBP RP11-319C21.1 TMEM242 EFS RPL34P1 TRO RPL31P56 OR7E13P NEDD8 AC111155.1 RP11-383G10.3 RPL37P6 INPP5E NPDC1 SCRT1 NIPSNAP1 MTMR9LP PPOX RP11-108K3.5 RPL7P55 CCDC30 NKX6-2 CCDC74A LRRC58
RP1-52D1.1 ATP5PFP1 INA RPS16P8 CTB-50L17.2 RP11-297B17.2 KLHL41 MYL11 VPS37D EHMT1 MDK KDM5A GTF2IP1 BTBD6 RP11-766F14.2 RPF2P1 RUSC1 RTN4R AC005086.2 STMN3 FAM53A ZFP41 MYLK4 DDX47 MYOM3
RP11-195C7.2 ZMAT1 RP11-384C12.1 PHF10 SLC46A1 SERP2 SCHIP1 GKAP1 POU3F3 TRIM67 RP11-306I1.1 HES5 PRDM16 ZIC1 MEX3A RP11-53I6.1 RAB6C SP8 RP11-45P15.2 PRRC2C CTA-215D11.4 INSM1 RP11-147I11.1 RP11-75A9.3 MFAP2
PSMC1P5 RPL7P7 AGPAT4 SOX12 EHMT2 GAL3ST4 IRX2-DT EMX2 CDK14 CDON POLRMTP1 COPS9 RPL21P12 CASZ1 AC018755.16 FIGN TMEM121B CDH12P1 LYG1 FHP1 PPDPF ZNF653 SIX3 RRN3P3 RPS20P24
CBX1P1 RP11-350D17.3 RBFOX3 RP11-415K20.1 RPS24P6 APC2 AL590762.6 RP1-89D4.1 RP11-64K12.1 GLIS2 RPS15AP38 DYNC2I1 EEF1A1P41 AF277315.13 RPS20P2 RP11-403P14.1 RPL17P25 VAX1 RPS27P20 MATCAP1 BCHE CAV3 RPS3AP44 AC007279.2
